microRNA set: CLIP1
Species: Homo sapiens
Database: miEAA, miRTarBase mature

microRNAs (68):
- hsa-miR-140-3p
- hsa-miR-4668-3p
- hsa-miR-200b-5p
- hsa-miR-454-3p
- hsa-miR-548ab
- hsa-miR-3662
- hsa-miR-548ad-5p
- hsa-miR-6741-5p
- hsa-miR-376a-2-5p
- hsa-miR-4286
- hsa-miR-548aq-5p
- hsa-miR-4509
- hsa-miR-936
- hsa-miR-548d-5p
- hsa-miR-559
- hsa-miR-5010-3p
- hsa-miR-548am-5p
- hsa-miR-130b-3p
- hsa-miR-548ak
- hsa-miR-107
- hsa-miR-3689e
- hsa-miR-3689b-5p
- hsa-miR-548ay-5p
- hsa-miR-8070
- hsa-miR-653-5p
- hsa-miR-548c-5p
- hsa-miR-548as-5p
- hsa-miR-4473
- hsa-miR-200a-5p
- hsa-miR-3944-5p
- hsa-miR-548bb-5p
- hsa-miR-2113
- hsa-miR-548ae-5p
- hsa-miR-19a-3p
- hsa-miR-6748-5p
- hsa-miR-6834-3p
- hsa-miR-130a-3p
- hsa-miR-548au-5p
- hsa-miR-548i
- hsa-miR-548n
- hsa-miR-4485-3p
- hsa-miR-4517
- hsa-miR-3666
- hsa-miR-337-5p
- hsa-miR-548ar-5p
- hsa-miR-4477a
- hsa-miR-6889-5p
- hsa-miR-548a-5p
- hsa-miR-301b-3p
- hsa-miR-19b-3p
- hsa-miR-340-5p
- hsa-miR-548j-5p
- hsa-miR-548y
- hsa-miR-3689f
- hsa-miR-205-5p
- hsa-miR-548h-5p
- hsa-miR-548ap-5p
- hsa-miR-548w
- hsa-miR-4295
- hsa-miR-548o-5p
- hsa-miR-4671-3p
- hsa-miR-3163
- hsa-miR-3175
- hsa-miR-6777-5p
- hsa-miR-103a-3p
- hsa-miR-3689a-5p
- hsa-miR-301a-3p
- hsa-miR-548b-5p
